Compound: PD139158
Species: Homo sapiens
Database: Probes & Drugs

Targets (15):
- ALK (ALK receptor tyrosine kinase): covalent; biochemical pActivity 5.46
- EPHB4 (EPH receptor B4): covalent
- FLT3 (fms related receptor tyrosine kinase 3): cellular pActivity 6.07
- FLT4 (fms related receptor tyrosine kinase 4): biochemical pActivity 5.92
- KDR (kinase insert domain receptor): covalent; biochemical pActivity 6.77; cellular pActivity 6.27
- KIT (KIT proto-oncogene, receptor tyrosine kinase): biochemical pActivity 5.39
- LCK (LCK proto-oncogene, Src family tyrosine kinase): covalent
- MAP2K1 (mitogen-activated protein kinase kinase 1): cellular pActivity 4.77
- MAP2K2 (mitogen-activated protein kinase kinase 2): covalent; biochemical pActivity 5.16
- MAPK1 (mitogen-activated protein kinase 1): covalent
- MKNK2 (MAPK interacting serine/threonine kinase 2): covalent
- PDGFRA (platelet derived growth factor receptor alpha): biochemical pActivity 6.69
- PDGFRB (platelet derived growth factor receptor beta): cellular pActivity 4.38
- RET (ret proto-oncogene): covalent
- TYK2 (tyrosine kinase 2): covalent
